Disease: porphyria due to ALA dehydratase deficiency
Species: Homo sapiens
Database: GenCC gene-disease validity submissions
Identifier: MONDO:0013000

Genes (1):
- ALAD (aminolevulinate dehydratase): moderate (autosomal recessive, Ambry Genetics); moderate (autosomal recessive, ClinGen) PMID:457661 PMID:1569184; strong (autosomal recessive, Genomics England PanelApp); strong (autosomal recessive, Labcorp Genetics (formerly Invitae)) PMID:1569184 PMID:2063868; 3 more
